Disease: pheochromocytoma/paraganglioma syndrome 4
Species: Homo sapiens
Database: Rat Genome Database disease ontology annotations
Description: A paraganglioma characterized by the development of neuroendocrine tumors, usually in adulthood that has material_basis_in heterozygous mutation in the SDHB gene, which encodes the iron sulfur subunit of succinate dehydrogenase, on chromosome 1p36.
Identifier: DOID:0061219
Synonyms: carotid body tumors and multiple extraadrenal pheochromocytomas; familial extraadrenal pheochromocytoma; MULTIPLE HEAD AND NECK PARAGANGLIOMAS; Paragangliomas 4; PARAGANGLIOMAS, HEREDITARY EXTRAADRENAL; PGL4
Parent terms: is a Hereditary Paraganglioma-Pheochromocytoma Syndromes
Evidence codes: IAGP association of genotype and phenotype

Genes annotated directly (1):
- SDHB (succinate dehydrogenase complex iron sulfur subunit B): IAGP from ClinVar; IAGP from OMIM; IAGP from ClinVar PMID:11404820; 35 more
